Disease: tonsil squamous cell carcinoma
Species: Rattus norvegicus
Database: Alliance of Genome Resources disease annotations
Description: A tonsil cancer that has material basis in squamous cells.
Identifier: DOID:0050920
Synonyms: tonsillar squamous cell carcinoma
Parent terms: is a pharynx squamous cell carcinoma; is a tonsil cancer
Evidence codes: IEA electronic annotation

Associated genes (1):
- Fgfr3 (fibroblast growth factor receptor 3): marker via orthology, IEA based on FGFR3 (Hsa)
